microRNA set: AC064872.1
Species: Homo sapiens
Database: miEAA, NPInter precursor

microRNAs (4):
- hsa-mir-216b
- hsa-mir-29c
- hsa-mir-6838
- hsa-mir-107
